microRNA set: GO0006376 mrna splice site selection
Species: Mus musculus
Database: miEAA, miRWalk GO mature

microRNAs (19):
- mmu-miR-9-5p
- mmu-miR-541-5p
- mmu-miR-133b-3p
- mmu-miR-124-3p
- mmu-miR-26a-5p
- mmu-miR-758-3p
- mmu-miR-19b-3p
- mmu-miR-425-5p
- mmu-mir-451a
- mmu-miR-23a-3p
- mmu-miR-17-5p
- mmu-miR-30e-5p
- mmu-miR-34b-5p
- mmu-miR-223-3p
- mmu-miR-297a-5p
- mmu-miR-181a-5p
- mmu-miR-23b-3p
- mmu-miR-136-5p
- mmu-miR-24-3p
